# HB25 (AT5G65410) (part 5 of 5)

Organism: Arabidopsis thaliana
Source: AGRIS AtRegNet

DAP-seq targets, PMID 27203113, continued:
AT2G35220, AT1G65050, BT5, SCAMP3, AT3G61410, AT5G53410, BETA-OHASE 1, AT1G43723, AT4G01595, TET15, AT4G12670, SMAP1, AT5G45790, TRM25, AT1G52087, AT4G00985, AT5G06270, TUB1, HCF101, NRT1.8, TRI, AT3G06530, GRF1, AT1G72490, AT5G16030,
ZFP3, AT3G56600, AT1G22330, AT4G08690, mtACP3, AT5G19890, AT3G55720, RPL34, AT4G08093, AT1G56270, AT5G37442, PI, SRS3, AT5G48860, AT2G39130, SPDS3, AT1G80970, AT1G49580, AtIPCS2, DGK6, AT3G50050, AT4G12820, AT2G25220, AT4G03873, AT3G13980,
AT3G23850, AT5G51890, SHB, PSBQ-2, AT3G27327, AT3G55735, TSO2, AT1G26799, AT5G50040, AT2G26120, CYP705A12, AT2G39360, PARVUS, AT3G17080, AT2G26790, AAE7, AT3G63006, WPP1, AT1G40084, AT4G10190, AT3G53890, AT3G30120, AT1G35995, AVP1, VSR1,
UGD2, AT5G47730, AT5G60580, AT3G62110, AT3G42420, AT3G01185, AT1G15757, AT4G08692, MIR829, AT4G31650, AT2G22122, AT5G06350, TBL22, AT1G71700, AT4G17590, LBD39, ABCG39, AT2G18600, NATA1, AT4G18150, AT5G37970, KUP9, AT2G05115, BGLU28, LBD41,
AT3G14920, AT1G47271, CYP705A3, TET11, HK5, AT1G28400, AT2G14500, AT4G08555, TBL3, AT2G31850, MTO3, AT2G06280, AT3G43580, EML2, AT5G22090, SWEET14, AT3G25790, AT1G51210, YSL6, AT5G42460, AT4G16040, AT5G56061, AT5G27860, HTA13, AT5G13070,
AT3G09960, IDD2, AT2G17680, AT1G09750, AT5G20670, AT5G36980, AT3G47341, AT4G08610, AT2G02610, AT1G23200, AT2G05410, AT1G64010, LCR34, AT2G05510, AT4G17920, ACA10, AT3G31909, AT2G42080, AT1G14580, AT3G29010, AT2G13140, FAR8, RBP45A, AT1G57760, AT1G68780,
AT1G70250, AT4G07869, NHL8, AT1G02228, AT5G35914, CDA1, PAB8, ZIFL1, AT4G29103, AT1G05090, AT5G48460, AT1G18871, CHR40, AT5G44345, APS1, OSM34, AT3G62220, AT5G39520, GATA17, LBD27, AT5G43065, AT5G45475, MYB4, WRKY66, GAE2,
AT1G30090, CAK4, AT4G29920, AT4G16141, AT4G37020, AT4G19970, AT5G54531, UGT73B5, AT4G26190, AT1G27100, AT5G15790, AT2G15500, AT3G11420, AT5G22050, AT2G06860, CAM4, PES1, AT5G41890, AT5G42530, AT2G25520, AT5G30406, AGO2, LEJ2, AT5G10980, AT1G36210,
STY46, MIR164c, AT5G38240, AT3G27400, CYP81K2, AT5G02570, AT4G18820, AT5G03230, AT5G44585, SK14, LEA18, PPa4, AT3G60420, AT4G08132, STP2, AT4G30975, AT2G17055, AT4G16240, TCH2, PLT2, MYC2, ATL8, AT4G21640, AT4G34380, AT1G44542,
AT3G44274, LBD40, MYB121, CYP97B3, CYP86C1, AT1G64870, AT2G37440, AT1G20015, AT3G25400, AT2G40250, AT1G44030, AT1G14549, AT1G20250, AT3G18250, RSH3, AT1G48290, GATA16, AT5G17795, AT1G36270, AT5G45630, AAS, AT5G43695, AT3G47610, AT5G60760, AT5G63250,
AT1G30430, RHS14, AT1G62305, AT1G30470, MIR775, AT5G28886, MIR842, AT5G44550, GAMT2, AT3G54925, AT1G35450, AT3G53965, AT5G52500, AT4G12520, ATMS1, ACAT2, AT1G33200, AT4G02340, AT5G59770, AT1G35560, AT4G10700, AT2G06020, IQD28, AT1G19410, ML4,
AT4G02910, NADK1, ABCC1, AT4G22980, AT4G01380, AT2G05435, AT5G24318, AT5G67460, AT5G66330, AT1G71450, AT3G29420, ALDH3H1, AT3G20920, RAP2.2, BFN1, AT5G60670, ATM, AT1G43415, MUM4, AT3G60560, AT3G28240, AT1G34020, TSD2, AT5G07820, AT4G05490,
ZFP5, AT1G02290, AT5G42235, ATE2F2, AT5G55508, YUC4, DGL1, AT4G36970, AT1G35950, AT5G01870, ERD10, AT2G14350, AT3G16840, AT1G80180, AT5G51770, AT5G20840, ATB BETA, STI, AT5G28170, SQD2, ASHH3, AT2G28315, CER7, AT1G36730, AT5G37017,
AT1G59950, AT3G45480, AT4G14368, AT1G64450, AT5G65240, AT1G33420, AT3G56260, AT1G20360, EMB1030, CAD1, AT5G59000, SNRK2.9, AT5G57710, AT1G08210, AT5G66800, AT1G73950, AT2G12935, AT5G01120, SFP2, AT5G40700, AT5G16220, NPQ6, AT4G13245, CHX2, AT4G04105,
AT5G03500, MES11, QS, AT3G43546, NRP2, AT5G16040, AT5G59410, AT1G13380, AT1G55260, AT5G35615, AT4G15050, AT5G19340, AT1G21080, AT1G44130, AT4G09620, AT3G10320, MURE, GSH1, AT5G04830, AT5G25422, ICS2, AT5G49301, AT3G60580, LCR58, AT5G17830,
AT2G27670, CARB, AT1G49750, AT1G54770, AT1G04445, AT2G14990, IBR5, LOS1, RL5, RR23, ACO1, ERF1-1, AT5G38690, AT1G32290, AT1G36190, AT1G50140, PCR1, CNGC16, AT4G40011, XGD1, AT1G36390, AT2G13665, EXPA12, MIR416, AP2,
5PTase12, AT2G36402, AT4G03220, AT5G18260, AT5G37080, AT5G51080, AT5G04500, AT1G44160, AT2G41475, AT1G66490, PME44, MIR393b, SGP2, AT4G03580, GMII, AT4G02920, AT2G06390, LAF1, AT1G20270, BT2, AT4G13190, AT3G15070, TOPP8, ORP1C, AT1G59885,
AT3G42320, HSFA1D, AT5G19050, AT4G02005, REN1, AT1G42602, SK12, RING, AT4G02660, AT1G31990, AT4G30180, AT4G04315, AT2G16660, AT2G18370, CDT1A, AT4G32230, CML11, AT2G07789, GT72B1, MIOX5, EMS1, AT4G20810, PP2-B5, AT2G41312, ARF4,
scpl36, AT3G25240, AT1G23440, AT3G42628, AT3G32387, CNX7, ULP1D, CRF7, AT2G42150, GID1C, UMAMIT44, AT2G23093, ROT3, SVB, AT2G23780, AT3G27610, NQR, AT1G72852, iqd2, AT1G12030, AT2G20650, AT2G06870, OCT5, RALFL22, PRR5,
TPK4, AT5G37160, AT2G04740, AT1G61688, AT5G27240, ARR6, AT1G34041, MYB119, AT1G06070, AT5G08391, PPD6, CLE18, VIN3, AT1G23050, AT5G48020, SYP72, MAF4, AT3G22072, AT3G55840, AT1G23980, AT5G62370, AT5G54420, AT4G12280, AT1G72010, AT2G27410,
CRK, AT1G06960, AT2G22482, AT4G25320, AT1G24657, MAP70-3, AT5G24320, AT5G48510, AT5G28916, AT4G24050, PGL4, AO1, AT1G64710, NHX1, AT2G04305, AT1G50330, AT5G24230, AT5G60680, iqd17, AT1G42520, ALPHA DOX2, AHL22, ATCTH, NPSN11, AT2G24760,
AT4G05280, AT2G17150, AT5G42930, AT5G66580, CNGC12, UMAMIT19, HIT1, AT1G18900, ABI4, AT3G32210, WIN2, UXS3, MIR172c, AT3G43835, CKX7, AT1G22520, AT5G63065, AT3G24490, NSP3, AT5G60710, GLT1, AT1G33940, AT2G13410, MED32, CASP1,
AT5G32563, AT4G07495, AT4G09625, COBL8, AT5G65535, AT4G15750, XTH31, AT3G28640, AT1G43660, AT4G13968, AT3G22550, UGT84B2, APG12B, AT4G09880, PTR1, AT1G43940, AT5G52750, RIC5, PGM3, AT1G36450, MEE23, AT1G65342, AT1G67580, AT5G55900, AT3G43070,
AT1G59930, AT5G35710, AT5G27430, AT2G30230, PSK3, AT5G28535, AT2G06235, CIL, AT1G43610, FYPP3, AT1G49370, AT5G24890, AT1G32690, CYCJ18, AT3G48131, ATSDI1, AT2G47340, AT1G12630, AT3G51390, AT1G03020, ACLB-2, AT2G36940, XYL4, AT3G50610, bZIP70,
AT4G33800, AT1G22030, AT2G34810, LTP4, SPCH, AT2G04070, AT5G60700, AT1G35181, IAA20, AT1G29850, RLM3, AT1G28600, AT2G44925, AT5G27870, AMP1, LRX2, AT5G45500, ARA4, AT3G42433, AT2G29670, AT2G36885, AT1G42430, AT3G02610, ERD6, AT4G38052,
CYCP4;1, AT2G02720, AT2G10611, AT5G40150, AT1G77530, AT2G03640, AT3G30715, ALMT12, AT3G33595, AT1G49010, VOZ1, RALFL34, AGL90, AT1G59800, KEA4, AT5G26617, GH9B8, AT2G34350, AT4G30800, AT1G09932, AT1G57780, ZW2, AT4G27250, AT4G08230, SDG20,
RL3, AT1G35830, AT5G43590, AT2G12160, NDL1, NAC067, AT1G58130, KNAT3, GSTF11, AT5G28056, AT5G62350, ASHH1, AT3G27416, AT4G02410, PRSL1, AT1G09645, AT5G15008, AT2G30990, AT2G05635, AGL62, HB18, AT4G03816, AT1G70870, AT3G43320, AT1G23037,
AT4G20920, AT5G40050, AT4G35985, CSLC04, APR1, GL3, AT4G22830, AT3G29252, CEF, AT5G55550, CRR28, XK-2, HXK3, DLAH, AT1G53110, AT5G65100, AT5G56020, AT1G62410, SCPL34, TBL18, NF-YA8, AT1G08032, PRX52, EMB2799, AT1G56230,
AT5G62623, PFD5, SKP2B, AT5G22170, AT4G16195, AT3G30160, AT4G16105, AT1G02960, AT1G24148, CYP702A1, HISN6B, AT2G38250, AT1G60590, AT1G45150, ACA.l, AT5G24316, ERD14, GH3.1, EMB3113, AT1G34530, AT4G20790, HA1, GRX480, AT3G12880, AT3G22580,
AT5G23920, AT3G62050, AT5G22792, AT5G28720, SSI2, AT3G26000, BSK2, AT2G40130, AT3G27100, AT2G10790, AT1G55770, SQP2, ROPGEF11, AT2G17064, RNS1, RFNR2, AT2G19806, AT4G04960, AT3G22260, AGP10, BAM2, LOX4, AT5G60335, AT3G44080, AT1G35612,
AT5G53750, MIR164a, AT1G21440, AT1G62870, IPT1, CLE7, AT2G36695, AT4G36790, AT3G22700, AT1G54650, AT1G26860, AT3G51200, AGL12, HON5, INO, AT5G35420, AT4G25020, PETE1, AT2G45720, XBAT31, AT1G49900, AT3G49744, AT1G02810, AT3G21338, AT2G12410,
SKdZeta, ESK1, AT5G52390, AT3G13686, AT3G27350, LON2, AT5G26286, AT5G25270, AT1G69360, AT2G05294, AT3G42875, AT3G32275, AT2G35290, GH9B18, AT4G18660, AT2G15017, AT3G27200, DEG14, AT3G51930, AT3G27590, AT1G55840, AT5G46600, AT4G34760, AT1G34330, LTP,
AT1G44045, AT2G23820, PGI1, MAN1, bZIP44, AT1G72250, AT2G11370, AT3G46710, RGE1, AT2G05820, AT3G49765, GlcNAc1pUT1, AT3G59620, AT2G12470, AT3G55566, AT1G56020, AT3G48208, AT4G28830, AT5G06480, AT2G13145, MLO12, ABIL1, AT5G28220, AT3G54760, PAT1,
AT4G17998, AT3G62080, AT3G04560, AT5G17780, LCR49, AT1G53760, AT4G07664, TOP1ALPHA, ATPXG2, AT2G43150, AT3G03030, ARF1A1C, AT3G61870, PAP9, AT5G25754, AT3G50580, AT5G02890, AT4G00124, AT3G44805, ZIFL2, MOD1, AT2G12190, AT5G44375, AT2G37290, AT5G54585,
CLE2, AT1G29160, CIPK17, AT5G66370, ESC, AT3G48030, AT3G42690, ASL1, AT2G23690, AT1G58235, EXO70D2, AT4G23860, AT5G36280, AT5G17720, AT2G03660, HO2, MKK9, AT1G36305, AT1G72700, CIPK4, AT1G72540, SDH8, AT4G06697, MMZ3, LSM3B,
AT5G63690, PMR6, AT2G32110, CIPK8, BBX31, ERF13, AT2G43445, AT1G04280, ARI5, AT5G26630, CYP705A4, AT2G25800, AT1G35735, AT3G42590, KCS13, MBD9, AT4G28890, AT5G05120, LBD9, AT2G18070, AT3G23300, AT3G04050, AT5G16453, AT4G27740, AT5G28545,
ESB1, RHA1, PIL1, AT3G13335, TRM30, AT5G07400, ARO4, ZIP10, AT1G59722, AT2G40120, AT3G18900, CEL2, HTB9, AT1G23240, AT5G39960, AGO9, GALK, NF-YC8, AT5G27490, IAA31, AT4G02840, AT5G33315, AT1G73130, AT1G79420, AT4G29610,
AT3G16330, BGLU35, UND, TPPB, AT5G28865, CYP76C7, AT5G28495, AT3G33148, GATA4, TLP18.3, AT1G23205, AT5G28200, AT5G10650, DTX1, AT4G12050, UMAMIT27, AT2G44330, APRL6, CSLG1, IDD4, nPAP, AT2G19400, AT5G45276, RBP45B, AT5G52480,
AT3G18410, KCS18, AT5G35688, TTN7, MBP1, SDG40, LEC1, AT1G27210, AT3G52700, AT4G30240, AT1G77200, RABA6a, AT5G41180, AT1G31450, MYB107, AT3G12710, AT1G54955, AT3G62725, AT4G08136, SP1L5, mtHsc70-1, AT3G62260, ERL2, LHW, FRS10,
SWEET8, AT5G38975, AT5G09880, AT1G53080, SERPIN1, AT2G02730, AT1G21475, SAP, AT3G26490, AT3G05980, ZF1, AT4G22810, LLG3, AT3G25810, bHLH093, ACS5, 4CL8, AT5G56920, AIR9, AT3G06142, AT3G51890, TOM6, AT2G28085, ESP3, AT1G30020,
AT2G43800, AT1G61050, MIPS3, AL6, AFO, AT2G47050, MIR160b, AT5G29602, TRN2, AT1G42600, AT1G77310, AT2G31940, ZIP6, AT3G06770, AIB, AT1G31690, NLM1, AT2G31100, AT1G33607, AT3G28855, AT3G14960, AT1G13490, DAU2, AT3G29798, AT5G36080,
AT2G03580, TT16, AT1G65810, VTI13, AT2G15720, AT2G30032, AT4G23720, AT3G05940, AT3G23870, BHLH32, INVH, AGT2, AT3G29643, AT1G07710, AT2G33175, AT2G46580, TAR1, LAC7, AT3G16780, AT3G26110, ALDH6B2, TPPF, AT1G36010, AKN2, AT4G12000,
RANGAP2, AT4G01530, AT5G24220, ACA1, AT4G08867, AT1G20530, RPAC43, TUB2, AT5G29028, AT1G75717, AT2G46630, MIR390a, AT1G25320, AT4G04990, AT1G76250, NET1C, HMA5, SUVH1, AT2G02205, AT5G26250, AT5G04730, AT5G42200, AT4G05594, AT2G14550, AT2G15580,
AT1G33570, AT5G59230, AT4G38310, ABCG20, ATA1, AT1G63580, AT3G20030, AT4G08090, MIR779, AT4G18300, AT3G30380, AT1G09460, BAG1, AT5G26146, AT1G55100, CAX1, PSK5, AT3G46310, AT4G16150, CYP706A4, AIG1, AT2G41820, AT5G52720, BR6OX1, AT2G15250,
AT3G43251, AT4G21020, AT5G32619, AT2G29970, CTF2B, AT1G18010, AT2G03990, AT1G36035, MYB65, AT5G06570, AT3G60961, NST1, AT3G44718, UBP9, AT2G19420, ABCF4, AT3G04854, AT4G33740, AT1G12720, AT4G30540, PRT1, AMSH3, GSTU4, AT3G45630, AT5G58660,
NRT2:1, AT1G54660, PLDALPHA3, AT3G04500, AT1G13370, AT1G47885, IRX14-L, AT3G23310, UBC10, SOT16, AT4G24090, AT2G27700, PME7, AT5G46195, AT3G10610, AT4G07430, AT1G06450, MAF1, G18E, AT5G45850, PPX2, AT2G26920, CAX5, AT2G39725, AT4G06750,
AT2G05240, PYD4, HCF243, AT3G24150, AT4G04480, AT2G24620, GGPS2, AT4G23760, LCR30, AT3G42796, ARI4, AT1G28007, AT1G54035, AT5G45350, AT5G15740, AT2G33490, EXO70E1, AT3G14075, MYB95, AT1G77855, MTN1, HS1, APY2, AT3G15650, AT5G23430,
AT2G14390, AT1G56460, IQD22, ARP1, UGT84A3, AT3G53940, MTM1, SCRL15, AT3G05975, AT5G38940, LSH7, AT4G14740, RLK1, AT1G69710, BLH8, AT5G46200, TOC64-V, APRL4, AT1G29290, AT2G32235, AT3G26530, HAM4, AT3G44516, LACS3, AT5G10950,
LOH2, BAM7, NUB, AT5G52840, AT3G44935, AT1G35590, AT1G68500, AT3G07810, AT3G09020, CYP98A3, AT2G11005, AT3G43840, AT5G23400, AT4G22110, ARI3, ABCB7, ANAC087, SDG25, EIN3, AT1G07080, AT3G43610, AT5G19175, AT4G33980, AT5G26620, AT3G28330,
MYB68, SAB, AT1G55035, LAS1, AT1G77750, DRIP2, ACA2, OEP37, XTH30, AT3G47920, AT5G28670, AT5G38350, PUM6, AT2G42470, AT4G13615, AT4G16162, TUA3, AT4G21910, LHCB2.1, RAPTOR1, AT2G42660, AT1G77145, AT4G22050, GA3OX1, AT5G33280,
AT2G36280, AT5G50423, AT4G30330, AT2G24230, AT5G22870, GASA4, AT5G62890, sks14, AT5G39470, SAMC1, NAC085, AT5G63270, FAS1, ANL2, GPAT4, AT1G32920, WRKY6, AT2G36780, RHA3B, AT5G48560, ARR7, AT1G14780, AT5G37030, AT1G77880, AT4G10600,
BGLU22, AT1G75920, AT5G28515, NCED3, HB4, AT3G52860, AT3G47342, SYCO ARATH, AT5G37000, AT1G34046, AT1G44510, AT3G50570, AT3G22010, AT2G03650, AT1G10690, AT1G33190, AT5G05600, XYP2, PSB28, BGAL2, GATL5, AT3G53950, BNQ3, AT3G40640, AT2G24360,
AT5G49465, AT1G54200, AT3G06750, SCRL9, AT3G13226, AT2G28370, AT2G03505, AT5G28405, AT5G28655, CAMS1, NIP4;2, PTR4, AT1G52910, TSB2, ACR1, EFS, AT1G05370, TIM, HDG4, GDAP1, AT2G44070, CLV3, AT5G15670, AT5G40410, AT5G38620,
TT2, AT2G18890, AT1G23350, AT5G27238, AT5G03837, AT3G55650, AT2G46360, IGMT1, AT1G60913, AGT3, AT4G02480, AT4G21192, AT4G33110, AT4G27840, CYP71B19, AT4G23930, AT5G26970, AT1G13755, AT3G43410, AT2G05040, AT3G61770, AT2G31210, AT2G12500, MYB115, AT4G11400,
AT1G66360, WRKY69, AT3G61185, PPC3, AT2G14320, AT5G51680, GLR2.9, AT5G01335, AT1G64290, AT1G49960, AT2G21235, HB21, ASL9, ETR1, AT1G12080, APG7, PP2-A8, AT5G42785, AT4G08395, AT4G15630, AT3G61825, AT3G05770, AT1G47530, AT5G15300, AT1G50220,
EC1.4, AT5G40900, AT2G19180, AT5G11080, AT4G01780, AT5G53775, CYP706A7, MEE16, AT3G13370, AT5G28642, ABA4, POLGAMMA2, EXLB1, AT5G22794, MIR166b, AT3G20510, NF-YC6, SAE2, APD2, AT1G71140, AT5G03995, AT3G29220, AT5G22080, LCR29, SULTR1;1,
AT5G35735, CLL1, MIR165b, SNF7.2, AT4G08056, AT4G03813, AT2G05540, AT4G01330, AT2G01023, AT1G68410, AT5G52901, AT3G20990, CYSD2, AT1G41930, AT5G30721, AT1G17277, AT2G44410, MYB9, AT5G15270, AT4G16750, PUX2, AT1G49740, ARD4, DML3, MDAR4,
AT5G28605, AT2G28510, AT5G44705, AT2G13335, PGSIP1, AT4G18540, AT2G18010, AT2G27650, AT3G45252, AT1G76878, RECA3, CYCP4;3, AT3G42316, AT2G22795, AT2G12475, AT3G31910, TTG1, AT3G29785, AT2G40745, WRKY75, AT1G70770, AT5G12100, AT4G31340, TPK2, AT1G51085,
AT1G73320, NSL1, AT1G24430, AT4G39753, AT1G73885, AT3G15536, AT4G02940, AT1G65365, GLR2, AT1G52270, AT4G23670, NFD2, AT5G05240, AT2G18590, AT1G35820, AT1G49050, D27, AT1G31500, ERF71, AT3G30310, AT4G16910, AT5G03050, AT2G28130, MYB63, AT3G48450,
MDP40, AGD8, AT3G10585, FAD2, AT4G32130, AT5G19110, AT3G01513, AT5G49665, AT1G43765, AT3G62650, AT1G69590, AT2G41920, MIR399b, AT5G44840, AT3G10030, AT5G01215, AT5G16070, TTL2, AT5G05360, AT3G26950, AT2G17500, SLY2, YDA, AT1G07705, AT5G28927,
CYP82G1, AT3G24040, AT3G13650, AT5G62627, AT1G19450, AT2G05310, AT4G23110, AT2G23680, AT3G14820, AT2G17043, CPK14, NPU, AT3G11920, AT3G08530, AT2G25450, AT3G16710, AT1G43280, PLAT1, NAS1, AT1G62480, AT4G23915, AT4G08602, AT2G46493, AT4G28703, AT5G67350,
SDE3, AT2G05970, AT5G35425, AT3G30370, WOL, MSP2, AT2G35250, AT4G08336, CER4, AT3G17520, AT3G62735, AT1G13635, AT5G38212, BLH1, AT4G06568, AT3G05525, AT1G26350, PAP11, AT1G04230, SWEETIE, AT4G19980, APS3, NAC032, HB2, AT3G52830,
AT1G69790, AT1G66920, SDG38, AT4G11430, AT4G06650, TBL42, AT3G55180, AT3G13740, AT5G01320, NMD3, EXPA17, TH7, AT5G28800, SPA2, AT5G09890, ASL15, GSR 1, AT5G16200, AT1G65481, RAC2, TET8, AT4G17080, AT5G35555, PUM7, AT3G46410,
AT1G49290, AT1G03810, GSTU3, AT1G78410, AT1G07280, ATK4, AT2G04860, AT3G22350, AT4G12917, PERK5, AT5G22860, AT4G39195, SRS5, AT5G65290, AT3G50620, AT1G16860, AT3G50780, AT2G16676, CLT1, CLE12, AT5G06040, AT5G59790, AT2G02570, ERS2, AT4G08267,
AT3G59580, AT2G27430, AT1G76720, AT1G17150, AT1G36100, SNL3, MLP-300B, RS2Z32, AT5G65920, AT4G28670, AT2G07110, AT5G50290, UGT84A4, AT2G28400, PLDGAMMA3, MYB20, MBD7, AT1G68180, AT2G04100, AT1G20430, AT5G46890, AT3G17050, AT5G39730, COL9, AT1G40099,
AT5G25050, AT3G32445, AT1G22190, AT5G22490, NHL3, AT1G55210, AT1G09880, AT3G60690, MPPBETA, AT3G30768, AT1G11860, AT5G53110, AT5G21105, BIO1, AGL49, NAPRT2, AT4G25180, AT2G05632, AT5G10190, AT2G06760, AT4G05582, TES, AT1G32140, AT5G59450, PDLP6,
AT1G28160, AT2G03100, ATI1, AT3G15260, AT1G36050, AT5G42265, AT1G28310, AT1G64360, AT4G06636, GAE1, RIN4, ACT1, CCB3, AT5G33402, MYB112, AT3G17155, ELP6, AT3G55580, AT1G19330, AT5G01210, AT3G42553, AT1G36280, AT5G47070, AT4G39955, AT3G33009,
AT2G18630, AT1G75190, AT3G59370, IQD16, AT3G46345, AT1G52350, AT1G19340, AKR4C10, AT3G42206, AT4G18380, AST56, YUC10, CSLB01, EMB2745, DOT5, GRH1, AT4G23520, AT3G48515, AGD9, AT4G22730, AT5G64710, AT2G03260, AT1G47880, AT1G73600, AT1G38140,
AT4G05076, AT4G10780, QRT1, AT3G11530, HCC2, AT1G55604, AT1G27700, AT2G21120, AT3G04410, MGP2, ATCOAE, BAT1, AT3G52170, AGAL1, TPPH, AT1G30350, TOPP9, AT5G12890, AT1G07500, BTR1L, MIR319b, AT5G44450, AT1G34300, AT5G53790, AT3G01930,
AT1G33440, RPN10, AT2G28540, AT2G33390, AT3G57450, XSP1, AT1G67340, AT2G17960, AT5G10290, AT1G34100, LCR11, AT4G04300, AT2G04060, AT2G25070, KNAT2, AT2G45910, AT3G23090, SAMTL, PYL13, AT3G22133, NDL2, AT3G29260, CML42, AT1G13610, AT1G47370,
AT1G12160, NAC046, RLP20, SAUR36, AT5G49610, AT3G48400, TGA1, AT1G29010, MYB96, AT1G36595, AT2G29000, AT3G31312, AT1G32680, AT1G60410, AT1G55400, AT2G15630, AT1G11850, AT3G01472, AT1G03720, TPR12, ERF7, AT5G26770, AT1G33135, PIP1;4, AT2G14835,
ABCB16, OBF5, AT1G27260, AT3G42186, AT2G05700, AT1G64800, AT4G07470, AT2G06906, PSRP2, AT1G43030, AT4G36600, AT3G55420, AT3G28720, AT3G42656, AT1G35770, AT3G46280, AT5G35698, AT5G07215, AT2G09860, AT2G41270, MAP65-7, AT1G50020, CRS1, AT5G66440, AT5G24050,
ST4A, AT3G12900, AT3G01890, AT4G32390, RTFL10, AT2G23210, EXO70H1, PRA8, AT2G34030, MEMB11, AT1G27640, AT2G24748, AT5G26749, LCR66, AT1G65510, AT3G27450, AT5G52130, HAP13, AT3G30183, AT3G17715, AT2G29020, AT4G14305, AT1G48820, AT1G51790, AT1G62863,
LUP5, AT5G35960, BRL1, SPL, AT3G32047, AT4G30020, AT2G44240, AT2G20070, AT1G37012, PRMT6, AT2G04510, AT3G22340, AT1G10020, SOG1, WSIP2, AT5G62720, UMAMIT28, AT1G18550, AT3G12830, CPL2, AT1G28260, AT5G47920, AT5G56520, AT1G29870, CYP78A6,
AT5G31838, GAUT11, AT5G64343, AT3G59670, AT1G70780, AT3G16600, MAP70-5, AT5G27035, AT1G14345, AGP16, AT1G64340, SAHH2, ARG1, DOX1, AT3G57200, AT2G01973, SUV2, AT5G34871, AT1G43145, OPT9, PERK13, AT5G32875, AT4G08650, AT2G01600, AT3G30847,
AT5G57570, AT2G06940, EPF1, AT5G20550, NMT2, MSR2, AT4G15590, AT4G19530, ABCI14, AT3G26050, AT3G44757, AT2G16405, MIR164b, RBP47C, AT5G60553, PUCHI, AT4G14350, AT1G31780, MGDC, AT4G14470, ATMAP4K ALPHA1, LCR55, AT2G21300, PCK1, AT1G52110,
AT3G31930, AT4G09340, LBD37, AT5G48700, AT4G18670, MIZ1, AT3G10185, AT2G14220, AT2G24800, AT4G11790, AT5G36903, HTH, AT2G35585, AT2G10608, CPK23, AT1G63110, PHF1, XPO1A, AT5G44220, RALFL7, AT1G35780, HMGS, AT2G23300, IQD24, AT4G32475,
AT4G32100, AT5G38037, AT5G57840, AT4G34960, AT3G31810, AT2G30430, AT2G16005, MYB21, AT3G49000, AT3G52527, scpl33, AT1G72350, AT3G57160, AT1G23201, AT4G29440, CHX9, AT4G08406, PROPEP4, AT5G07330, AT5G35100, AT1G11360, CNGC14, LAG13, SRF3, WRKY51,
AT4G26390, AT1G70020, AT5G07675, MIR407, AT4G28780, AT1G29620, AT3G15200, AT3G59870, AT1G44990, AT4G21215, AT4G32370, ATOZI1, AT2G40560, AT5G42640, AT5G52610, AT2G07362, AT5G35860, AT3G49130, AT2G36792, AT1G19968, AT5G23155, AT1G73620, ARR11, AT3G30300, AT3G22430,
EIF2, PDF1A, MUR3, AT5G39995, SEC, AT2G30700, WRI4, AT5G40790, AT1G75670, AT2G30600, AT5G03140, AT2G03500, NOGC1, AT5G03880, AT5G28465, AT5G37890, AT3G22910, AT4G11970, PUP3, AT5G42591, MRH6, HVA22F, AT1G60900, SWEET2, AT3G25720,
MIF3, AT3G59290, AT5G45200, GSL09, YSL8, XRI1, AT3G47410, AT3G43158, AT5G35495, YY1, RAX2, AT1G71970, AT4G04545, AT1G03220, AT3G28690, AR791, FUT10, AT4G10050, RTFL19, AT3G27770, AT5G40270, MAKR5, AT4G26600, AT1G64035, AT1G62660,
ATE1, AT1G61685, CID3, AT2G02330, AT1G21400, GATA2, AT3G23085, AT5G35416, UBC37, LOX3, AT5G25940, AT1G66460, AT3G42280, AT1G59535, AT2G03565, AT1G67820, AT1G54790, AT3G26380, AT1G58420, SHM4, AT5G37470, AT1G76240, ARF9, PAH2, WRKY72,
AT3G11680, CYP708A1, AT1G45403, AT1G51080, AT5G04690, AT5G53670, AT1G28304, AT5G03330, AT4G21895, AT3G47000, PTI1-4, AT1G21370, MIR395c, AT3G28770, AT2G27830, AT1G26990, AT1G77160, SGA2, BST1, HA5, AT1G71680, AT3G30841, AT1G06340, AT5G33415, AT1G08340,
AT5G19729, CZF1, AT1G42924, AT2G32340, AT2G07240, AT1G78020, ROPGEF2, HCC1, CYTC-2, GRF3, AT1G65270, AT5G61750, LHCB4.1, RPA1A, AT5G28570, AT5G20885, AT4G06676, AT5G50915, AT1G76910, AT3G44240, WRKY8, COR314-TM2, AT5G41840, AT4G31510, AT1G19710,
AT4G29580, AT2G40910, AT4G15270, AT3G10890, AT2G26380, AT1G27213, AT1G28410, AT5G66910, AT1G47430, AT5G05840, AT1G28100, UBC25, HCS1, PS2, AT5G28176, MYB118, AT5G28641, AT3G44470, ABCC12, GH9B10, AT1G33700, AT2G15360, AT3G24530, AT4G04495, AT2G31981,
AT2G41810, AT5G38370, PUB12, AT5G41350, AT3G61610, LCR, AT4G15770, AT1G52560, AT5G25430, RGF6, AT2G35850, TOPP1, AT5G24790, RAP, AT4G09440, A/N-InvC, AT1G31850, KCR1, HAT9, PTP1, GSO1, AT3G23645, AT1G36510, AT2G04750, AT1G29785,
AT2G23960, AT1G07210, GSTF4, AT5G46010, AT3G54240, PAO4, AT3G45910, AT1G49360, CAF1b, FRO8, AT2G37220, AT3G45673, PIP2;8, ABCG33, UGT78D3, AT5G38320, AT1G33450, OCT6, AT3G29805, AT5G66340, CNGC18, HB-2, AT1G28591, CYP77B1, GSTU27,
RR2, AT1G17340, AT4G12140, AT1G17350, COPT4, AT3G20150, AT2G45300, IREG2, AT2G14878, AT3G43980, EDS5, AT4G31420, SAY1, AT1G35340, CRK25, AT3G60770, AT1G67510, XTH14, AT5G53144, AT5G35526, AT5G60142, GLR5, AT4G08910, AT3G52260, PRXCA,
AT5G44350, MYB43, AT1G44180, AT5G19210, AT4G14103, AT5G49860, AT2G30660, KCS10, PLC1, TSF, AT5G38130, AT2G25735, AT3G30780, GAUT12, TPPG, LSU3, LHCB3, AT4G18282, SRF5, AT1G43763, AT4G14403, VPS60.2, AT3G46600, VTC2, AT4G16400,
CRK39, AT1G04900, AT1G27000, AT3G54580, AGL36, AT5G28524, AT3G62070, LEW3, AT2G16015, AT1G31355, A/N-InvD, AT1G66820, BIP3, MYB114, SKOR, AGL46, CSLC5, MYB86, ATSERAT3;1, AT3G55672, DD18, AT4G13040, AT2G04280, Rap2.6L, AT3G15240,
AT5G26150, AT4G13710, RHA2A, AT1G05240, AT3G13130, CYP79A3P, AT1G13390, AT4G09860, DIM1B, AT1G04000, AT3G30849, AT2G05320, AT3G42542, SWEET17, AT1G36630, AT1G60020, AT1G63920, CDC48, AT1G18760, AT5G41130, AT1G70150, AT1G62421, AT4G08240, AT1G20990, AT4G13442,
TBL11, ANNAT4, AT1G53285, AT4G24760, DTA2, GATL7, AT5G43000, AT3G50290, LCR33, AT1G31370, AT5G58620, AT1G51130, AT3G01325, AT5G35200, PIP1;5, SUS4, AT1G72390, AT1G32172, AT1G43900, AT3G16851, AT2G06880, AT5G25020, AT2G36090, SUS5, HA8,
AT4G09790, AT1G21350, AT3G23245, AT2G12977, ERF73, AT1G65900, AT1G35290, AT2G37670, PKS1, AT4G31140, AT4G23120, AT1G54450, HDA15, AT1G35745, AT1G44191, AT1G43770, VPS45, AT4G07830, AT1G30760, PIF3, AT2G11165, PEP, AT1G43835, AT4G11870, AT5G36260,
AT1G58122, AT1G34230, AT3G28918, ATOEP16-2, PHT1;5, AT5G05750, AT1G10640, EMB1873, AT3G52480, NSP4, AT5G37870, AT1G47915, AT2G34355, AT1G36105, AT5G28450, AT1G68070, AT4G16935, AT1G47265, EMB3141, AT5G52760, AT5G25415, AT1G24310, EDA24, AT4G13263, AT1G33020,
AT1G44740, AT5G22390, AT4G16560, AT4G07330, BGLU46, AT1G54215, AT2G29780, AT4G04293, AT4G05170, AT3G45500, TUB4, AT1G17010, UGT87A2, AT3G53235, AT2G23020, AT1G06760, AT1G18130, AT5G18160, AT4G11320, AT1G69170, DGK7, AT2G15150, AT4G05500, AT4G17505, HOL1,
AT1G62770, LUP1, AT5G26582, AT5G05282, HON4, CIPK12, AT5G25280, AT4G16807, AT1G20740, bHLH34, AT3G29620, MIR168b, HB23, PBS2, AT3G56590, AT1G78560, TOPP5, AT1G52440, AT5G01075, ATL5, AT3G18060, RLP46, AT2G33850, AT1G63055, AT1G73820,
AT1G23220, AT5G10560, JAL34, AT2G17880, AT2G01710, AT2G38600, AT2G14045, AT5G04320, NRAMP6, AT5G38490, URO, NIT2, AT2G11504, XW6, AT1G15772, AT5G48270, AT1G65750, KPHMT1, TK1b, AT5G35339, AT2G30766, JR1, ROPGEF10, AT5G52050, AT1G35170,
AT4G28290, AT3G10770, AT4G09890, AT4G09580, AT4G08450, AT1G14130, AT4G36560, AT4G32000, AT2G19320, FP3, CAC2, ENH1, AT1G35630, AT1G64420, AT5G26840, AT5G43560, AT2G28460, EXO70G1, AT5G22555, REM22, AT3G29740, AT3G57030, AT3G46380, UGD3, AT1G43630,
AT5G23930, AT3G50900, AT1G05770, AT5G26010, HSP81-2, NCED2, AT3G51090, AT4G19800, ASG2, scpl23, AT1G62840, UMAMIT24, AT2G40460, CLE17, AT1G17500, AT1G63230, PnsL1, AT1G16858, AT5G35810, MYB79, SWEET12, AT4G16200, AT1G20280, AT4G18320, AT1G73510,
AT1G57620, ARFA1D, AT3G24255, AT2G13900, GCR1, AT1G64355, AT5G41580, UCN, AT4G32440, AT2G23171, AT2G07600, AT2G06930, AT5G45560, IQD5, AT5G49210, AT5G19190, AT4G14300, AT1G77655, PHI-1, AT2G35880, QUL1, AT4G21363, AT4G32330, AT1G34050, GMI1,
AT3G46800, AT5G36937, AT5G49370, AT2G15170, BLH2, SHN1, AT5G22560, LINC2, AT3G57460, AT1G74990, AT4G17670, AT5G48657, AT5G62420, AT5G38285, SCRL16, AT2G45120, AT2G33780, CRC, AT2G04230, AT3G21340, AT1G09040, AT2G10340, AT5G22450, AT3G07350, AT5G50890,
bZIP75, AT3G18840, AT2G22940, 4CL1, AT4G37409, AT1G57777, AT1G61740, AT4G25040, AT2G14475, AT2G06170, AT2G22760, AT1G33880, AT2G26520, FRUCT5, AT4G13360, AT2G15440, AT1G13609, AT2G14110, CLUB, AT5G27330, AT5G56850, AT4G03827, AT5G35540, AT5G10340, AT4G16460,
AT5G33100, AT2G05160, AT4G04730, AT2G17850, CYP716A2, AT1G19840, AT5G04480, PUX4, AT4G19380, MEE13, AT2G19160, AT1G67280, FHY1, AT5G33420, AT1G72230, AT1G24062, ROC5, HDA6, ET2, AT1G03890, LSH4, AT3G29790, AT3G48630, AT3G62900, AT3G49300,
AT5G36200, AT5G05025, AT5G27370, AT3G04010, AT1G30940, AT4G39700, AT5G24870, AT2G37610, AT3G45120, AT5G57123, AT5G10130, AT5G54569, IDD5, AT4G32640, AT1G18810, AT2G31218, SDH2-2, AT5G40460, AT4G30910, SR45a, TADA, AT2G15270, AT1G33740, AT2G28970, AT4G06616,
AT2G12646, AT1G54520, AT1G13940, UMAMIT14, AT4G10480, AT2G13115, ING1, AT4G07675, AT5G38210, HIPP25, TPS12, AT1G62510, AT2G26030, ACBP6, AT3G11880, AT3G18952, APK2B, CID6, AT3G19055, VGDH2, GN, AT5G56975, AT2G46495, KCS16, bZIP5,
AT2G20870, AT3G16160, AT2G17050, AT5G02990, AT5G18750, AT2G30020, AT4G15165, MIR417, AT3G30790, AT5G56400, CKL6, AT5G46560, SBT4.12, AT2G33250, AT5G41690, YUC3, ILP1, ABCB9, PDE135, AT1G01710, MUM2, CYP79A4P, AT2G25550, AT4G26630, AT4G29260,
AT5G26640
